Organism: Canis lupus familiaris
Source: Gene Ontology annotations
Aspect: biological process
Evidence codes: IEA electronic annotation

Genes annotated directly: involved in, IEA (8):
EIF2B5, OLIG1, PRDM8, EIF2B1, SOX10, EIF2B2, TGFB1, ZNF488

Further genes annotated to more specific terms (9):
B4GALT5, CADM4, CLU, FA2H, GPM6B, MIOS, MYRF, PLP1, TENM4

GO term: oligodendrocyte development
The process aimed at the progression of an oligodendrocyte over time, from initial commitment of the cell to a specific fate, to the fully functional differentiated cell. An oligodendrocyte is a type of glial cell involved in myelinating the axons in the central nervous system.
Identifier: GO:0014003
Synonyms: oligodendrocyte cell development
Parent terms: is a glial cell development; part of oligodendrocyte differentiation
Child terms with annotated genes: central nervous system myelination (10)
